Gene set: mmu-miR-339-5p
Species: Mus musculus
Database: Enrichr library miRTarBase 2017
Set type: experimentally supported targets of a microRNA
Resource: http://mirtarbase.mbc.nctu.edu.tw/

Genes (213):
Nkiras1, Wipf2, Mcc, Prdx1, Dars2, Rab11b, Mmp25, Xrcc2, Irak2, Tigd3, Parp11, Ifnar1, Cdr2l, Utp15, Fadd, ZNF780B, Psmb11, Knop1, Exosc4, Slc35e1, Grin2b, Ston2, Mrtfb, Ocln, Stom,
H2ac15, ZNF446, Slc15a1, Dnajc1, Iws1, ZNF398, Etv6, Agtrap, Zbtb6, Ptk6, Ramp1, Zbtb8a, Rnd1, Tcf25, P2ry4, Lyrm9, Mcm5, Ajuba, Tox4, Akap8, Zbtb44, Rbm34, Pnpla3, Slc2a4, Mga,
Smco1, Gtpbp3, Isg20l2, Smtnl2, Tbl1xr1, Xkrx, Cd93, Aco1, Mrpl35, Senp1, Exosc1, Hapln4, Ccdc127, TNFRSF10A, Ppih, Decr2, Syt15, Zdhhc3, Smad9, Ca9, Epb42, Nip7, Aqp7, Dclre1c, Pafah1b2,
Slc25a42, ZNF799, Sox7, Tspan13, C5ORF22, Cdk7, Sgms2, Gnl3l, Mfsd11, Ube2v2, Dqx1, Polr1b, SLC35E2B, Lrrn4cl, Cdk8, Spib, Gata1, Tasor, Timmdc1, Mfn1, Man2a2, Ptpn2, Cybrd1, Strbp, Ddo,
Abt1, Gng2, Tstd2, Rac2, Samd8, Zfp354a, Ercc6, Mzt1, Kif21b, Plek, Fam227a, Ranbp3l, Gls, Klhl41, Gmeb1, Rmi2, Siglece, Pgpep1, Siral2, Kif24, Acer1, Ecm2, Trim27, Rbm8a, Mdc1,
Agl, Bace1, Grap2, Poglut3, ZNF317, Gfpt1, Pex13, B4galnt2, Gal3st3, Ttyh1, Nosip, Dhx37, Bach2, Mroh1, Slc8b1, Foxl1, Elmo2, Cflar, KIAA0408, Il1rl1, Rinl, Vsig10, Fam219b, Ttc23, KIAA1551,
Lpp, Gdpgp1, Mbd4, Bloc1s3, Adra2b, Ooep, C5ar2, Dhrs7b, Ddx19b, Lats1, Rfxank, Osbpl8, Trmt10a, Cercam, Ift56, Tfam, Usp45, Cep97, Med18, Dnase2a, Cbfa2t2, Ereg, Stam, Senp5, C12ORF65,
Ppm1k, Ctsa, Ogfod1, Csrnp3, Zyg11b, Nsl1, Zmat3, Marchf2, Mfap1a, Cbln3, Kdm6b, Oscp1, Gaa, Bpnt1, Gjc3, Mmachc, Fnip2, Dusp3, Kcnk6, Sc5d, Zbtb8b, Efr3b, Rbm11, Ube2j2, Kif3a,
Nrcam, Arhgap19, Vamp3, Lars2, Eno2, Rhbdl3, Ca8, Cenpl, Pycr1, Cyb5d2, Ercc4, Abcc9, Tex9
